# FOXK1 (forkhead box K1)

Organism: Homo sapiens
Source: ChEA3 tissue library, colon
Content: genes co-expressed with the factor in samples of this tissue

Co-expressed genes (300):
NF2 RAD54L2 CPSF2 CEP97 EEF2 ZNF74 UBE3C PRKX TMED8 SOCS7 NOL9 GTF2I MTPAP TTL AGO1 FZD3 VIRMA KCNJ11 SNTB2 LRRC58 GTF2IRD1 GAPVD1 MEX3D MINDY2 ZNF286A
LMBR1 EIF4B CAMSAP1 LRRC8E ZNF121 CCP110 BEND3 ZNRF3 KDM2B BCL7A YY1 TRIM4 PAXIP1 KIAA1549 ZNF623 DGCR5 METTL16 BRF1 ZC3H14 ELF5 DCUN1D3 DDX19A RIMBP3C HLCS LRP8
EXOSC6 MFN1 SLC9A7 FANCM CLASP2 BAZ1B VHL SPAST FYTTD1 SPTBN2 UBR1 NUP133 SBNO1 WIPI2 TANC1 KLHL36 COA7 PGAM5 DSTYK LSM11 ARHGEF12 RBM28 JAG2 PALS2 CCSAP
PTPRU HERC2 KLK7 POLR1A STOX1 NSD1 VMA21 FBXW2 FUT1 DFFA HSPA4L PAFAH1B2 THOC5 CCDC187 OXR1 IFNA1 PDE12 NKX2-5 CD109 RP11-723O4.6 DIS3 SLC35E1 SIM2 CEP78 DIS3L
ZYG11B CPD EPOP SLC25A30 MOB1B KIAA1143 CDAN1 TXNRD3 AXIN2 C1orf216 CASTOR2 SUPV3L1 KICS2 PDS5A YEATS2 IFNA13 ZNF639 ZSCAN29 NUP50 PFKM CDC14B MCM8 DNA2 VPS41 MPRIP
TMEM64 RLIM RGS9BP DENND5B NEU3 TMEM120B DDX21 TTF2 NEK4 RASAL2 VARS2 ESYT2 CDK13 GTF2IP5 RBSN ATG14 APPL1 BAMBI THUMPD1 CBFB RP11-496I2.5 LRPPRC INTS2 GINS3 CRISPLD2
HECTD1 CPOX RPL7L1 AHCTF1 RFC1 CHAF1B SNIP1 ARHGEF4 CBX8 AC000095.9 S100A5 EXTL3 ALKBH5 FOXK2 DHX57 AD000091.3 DDB1 CLPX EMC1 MATCAP2 PTK7 TSPEAR USP37 FBXO45 NAPG
MAP6D1 ACTR3B RRP1B NOC3L NPLOC4 PCGF6 TYRO3 RPL38P4 KCNB2 ZKSCAN5 XPO5 H4C16 WDR3 TCF20 DDI2 DYNC1H1 POLH ANKIB1 SEMA4F ESCO2 MARK3 ZNF124 ANXA1 THEM4 ZNF12
ICE1 PLEKHA8 RBAK EIF2AK4 NUDT19 RTN4R NAA15 WDHD1 FAM169A CR392000.1 NUP205 CDC27 CEP76 STARD7 DUXAP9 EPHA1 KIAA1958 DLG5 RBM27 EXOC5 NOM1 SAV1 BRD7 GRHL1 ZNF584
ZNF770 UHRF1 PCNT SUN1 PPP4R2 MIOS MBOAT2 PHAF1 MED17 AQR FZD7 SEH1L GRHL3 ZNF714 DHX8 MED28 NIN OSBPL8 EGFR GPR157 TNPO3 PLLP ZBTB41 SAPCD2 STK3
CELF1 PLXNA1 MAP3K4 NEK9 MINAR1 STEEP1 OSBPL3 H2BC12L TNPO1 SMU1 EEF1G CCNB3 URB1 KIF11 PRKAR2A RRN3 ZNF106 TRIM59 TCAF1 KRT16 VKORC1L1 FAM234B CEP152 GEMIN5 MAN1A2
GNAT3 SLF2 TMEM245 POFUT4 B3GNT4 CEP192 NOTUM SHQ1 ARID3C GMPS POLR2B TRIM65 STAG1 TYW1 SF3B3 TRRAP YAP1 SLC37A3 RANBP2 TRIM45 CCT6A B3GALNT2 HABP4 CCNF KIF3A
